microRNA set: FAM211A
Species: Homo sapiens
Database: miEAA, NPInter precursor

microRNAs (2):
- hsa-mir-122
- hsa-mir-411
